Organism: Pseudomonas aeruginosa PAO1
Source: Gene Ontology annotations
Aspect: biological process
Evidence codes: IBA biological aspect of ancestor; ISS sequence or structural similarity

Genes annotated directly (3):
- asd (aspartate-semialdehyde dehydrogenase): involved in, ISS; IBA
- lysC (aspartokinase): involved in, IBA
- PA3116 (aspartate-semialdehyde dehydrogenase): involved in, IBA

GO term: L-homoserine biosynthetic process
The chemical reactions and pathways resulting in the formation of homoserine, alpha-amino-gamma-hydroxybutyric acid.
Identifier: GO:0009090
Synonyms: homoserine anabolism; homoserine biosynthesis; homoserine formation; homoserine synthesis
Parent terms: is a amino acid biosynthetic process; is a L-homoserine metabolic process; is a non-proteinogenic amino acid biosynthetic process
